Absent Interparietal Bone MP:0004383
Mus musculus, Enrichr library MGI Mammalian Phenotype Level 4 2024

Set type: genes associated with a phenotype
Resource: http://www.informatics.jax.org/

Genes (10):
Alx1, Apaf1, Gtf2ird1, Hectd1, Hhat, Scube1, Ski, Sp8, Tcof1, Tfap2a
